GO term: ERBB signaling pathway
Species: Sus scrofa
Database: Gene Ontology annotations
Description: The series of molecular signals initiated by binding of a ligand to a member of the ERBB family of receptor tyrosine kinases on the surface of a cell, and ending with the regulation of a downstream cellular process, e.g. transcription.
Identifier: GO:0038127
Synonyms: EGF receptor family signaling pathway; ErbB signaling; ERBB signalling pathway
Parent terms: is a cell surface receptor protein tyrosine kinase signaling pathway
Child terms with annotated genes: epidermal growth factor receptor signaling pathway (35); ERBB2 signaling pathway (13); ERBB3 signaling pathway (5); ERBB4 signaling pathway (6)
Aspect: biological process
Evidence codes: IBA biological aspect of ancestor; IEA electronic annotation

Genes annotated directly (2):
- PTPN11 (protein tyrosine phosphatase non-receptor type 11): involved in, IBA; IEA
- LOC100620540: involved in, IBA

Genes annotated directly: involved in, IEA (6):
MAP2K1, ERBB2, GABPA, RAF1, ERBB3, MVP

Further genes annotated to more specific terms (37):
- ABL1 (ABL proto-oncogene 1, non-receptor tyrosine kinase)
- ABL2 (ABL proto-oncogene 2, non-receptor tyrosine kinase)
- ADAM17 (ADAM metallopeptidase domain 17)
- ADRA2A (adrenoceptor alpha 2A)
- ADRA2C (adrenoceptor alpha 2C)
- AREG (amphiregulin)
- BCAR3 (BCAR3 adaptor protein, NSP family member)
- BTC (betacellulin)
- CPNE3 (copine 3)
- CTNNB1 (catenin beta 1)
- DGKQ (diacylglycerol kinase theta)
- EFEMP1 (EGF containing fibulin extracellular matrix protein 1)
- EGF (epidermal growth factor)
- EGFR (epidermal growth factor receptor)
- EPGN (epithelial mitogen)
- ERBB4 (erb-b2 receptor tyrosine kinase 4)
- EREG (epiregulin)
- GAREM1 (GRB2 associated regulator of MAPK1 subtype 1)
- HBEGF (heparin binding EGF like growth factor)
- HDAC6 (histone deacetylase 6)
- IQGAP1 (IQ motif containing GTPase activating protein 1)
- KIF16B (kinesin family member 16B)
- MAPK3 (mitogen-activated protein kinase 3)
- NPR2 (natriuretic peptide receptor 2)
- NRG3 (neuregulin 3)
- NRG4 (neuregulin 4)
- PLCE1 (phospholipase C epsilon 1)
- PLCG1 (phospholipase C gamma 1)
- PRICKLE1 (prickle planar cell polarity protein 1)
- PTK2B (protein tyrosine kinase 2 beta)
- PTPRR (protein tyrosine phosphatase receptor type R)
- SACK1A (scaffolding CK1 anchoring protein A)
- SOCS5 (suppressor of cytokine signaling 5)
- SOX9 (SRY-box transcription factor 9)
- SRC (SRC proto-oncogene, non-receptor tyrosine kinase)
- TGFA (transforming growth factor alpha)
- VIL1 (villin 1)
